# FBXO family protein binding

Organism: Sus scrofa
Source: Gene Ontology annotations
Aspect: molecular function
Evidence codes: IEA electronic annotation

Binding to a member of the FBXO protein family. Members of this family have an F-box protein motif of approximately 50 amino acids that functions as a site of protein-protein interaction.

Genes annotated directly (2):
- BIRC2 (baculoviral IAP repeat containing 2): enables, IEA
- CDK6 (cyclin dependent kinase 6): enables, IEA

Identifier: GO:0098770
Parent terms: is a protein binding
